# UCGGGCU

Organism: Homo sapiens
Source: miEAA, miRBase Seed family mature

microRNAs (1):
hsa-miR-3944-3p
